# Lung V2 (HLCA)-ann Level 5-Goblet (Nasal)

Organism: Homo sapiens
Source: Enrichr library Azimuth 2023
Set type: marker genes of a cell type
Resource: https://azimuth.hubmapconsortium.org/

Genes (9):
BPIFB1, CEACAM6, CP, LCN2, LMO7, MSMB, MUC1, MUC5AC, PIGR
